Disease: X-linked chondrodysplasia punctata 1
Species: Homo sapiens
Database: GenCC gene-disease validity submissions
Identifier: MONDO:0010555

Genes (1):
- ARSL (arylsulfatase L): definitive (x-linked, ClinGen) PMID:7720070 PMID:9863597; strong (x-linked, Labcorp Genetics (formerly Invitae)) PMID:7720070 PMID:9409863; supportive (x-linked, Orphanet) PMID:20301713; definitive (x-linked, G2P) PMID:7720070 PMID:9409863; 1 more
